GO term: cellular response to dsRNA
Species: Bos taurus
Database: Gene Ontology annotations
Description: Any process that results in a change in state or activity of a cell (in terms of movement, secretion, enzyme production, gene expression, etc.) as a result of a double-stranded RNA stimulus.
Identifier: GO:0071359
Synonyms: cellular response to double-stranded RNA
Parent terms: is a response to dsRNA; is a cellular response to nitrogen compound
Child terms with annotated genes: cellular response to exogenous dsRNA (8)
Aspect: biological process
Evidence codes: IEA electronic annotation

Genes annotated directly: involved in, IEA (9):
A0A3Q1LPD3, IFNB1, IFNB2, IFNB3, LOC112441471, LOC112447878, LOC525550, LOC784525, PDE12

Further genes annotated to more specific terms (8):
- CGAS (cyclic GMP-AMP synthase)
- DHX9 (DExH-box helicase 9)
- IFIH1 (interferon induced with helicase C domain 1)
- LOC100139670 (interferon-induced protein with tetratricopeptide repeats 1)
- MUL1 (mitochondrial E3 ubiquitin protein ligase 1)
- PQBP1 (polyglutamine binding protein 1)
- STING1 (stimulator of interferon response cGAMP interactor 1)
- ZC3HAV1 (zinc finger CCCH-type containing, antiviral 1)
